Organism: Homo sapiens
Source: Harmonizome dataset Phosphosite Textmining Biological Term Annotations
Set type: biological term
Association: protein-biological term associations by occurrence of biological term in abstracts of publications describing phosphosite on protein
Measurement: association by text-mining

Genes (368):
ABL1, ACP1, ADAM15, AFDN, AGO2, AKAP13, AKT1, AKT1S1, APBB1, APC, APP, APPL1, ARHGAP35, ARHGEF2, ARHGEF7, ARPC1B, ARPC5, ARRB2, ASAP1, ATM, ATP1A1, AURKAIP1, BAD, BCL2L11, BCR,
BIRC5, BLVRA, BMX, BRCA1, BRCA2, BTG2, CACNA1B, CACNA1C, CAMK1, CAMK2A, CAMK4, CASP9, CAT, CBL, CBLC, CCND1, CDC25A, CDC25C, CDC7, CDH2, CDH5, CDK1, CDK2, CDK9, CDKN1A,
CDKN1B, CEACAM1, CEBPB, CERT1, CFL1, CFTR, CHEK1, CHEK2, CHRNA7, CLDN3, CREB1, CRK, CRKL, CSF1R, CSF2RB, CSNK2A1, CSNK2B, CTNNB1, CTNND1, CUX1, DCX, DDIT3, DLG2, DNM1, DNM1L,
DOK1, DOK2, DUSP1, DUSP6, DYNLL1, DYRK1A, EEF1D, EEF2, EEF2K, EGFR, EIF2AK2, EIF2AK3, EIF2S1, EIF4E, EIF4EBP1, ELK1, EMD, ENAH, EPHA4, ERBB2, ERN1, ESR1, ETV6, EZR, FES,
FHOD1, FMR1, FOS, FOXO1, FTH1, FXR1, G6PD, GAB1, GAB2, GABRB1, GABRB2, GABRG2, GAP43, GATA4, GFAP, GFPT2, GHR, GJA1, GORASP2, GP1BA, GPX1, GRB10, GRIA4, GRIK2, GRIN2A,
GRIN2B, GRK5, GRM3, GSK3A, GSK3B, GSTA4, GSTP1, GTF2I, GUCY1B1, H1-2, H2AX, H3-3B, H3C1, HDAC4, HDAC5, HDAC9, HES6, HIRA, HNF1A, HOXA10, HOXB7, HSPB1, HTR2C, ICAM3, IER3,
IFNAR1, IGF1R, IKBKB, IL13RA1, IL2RB, IL6ST, IL7R, INCA1, IQGAP1, IRS1, ITGB3, ITPR1, JAK1, JAK2, JDP2, JUN, JUNB, JUP, KCND2, KCNN2, KCNN4, KDR, KIT, KLC1, KMT2E,
LBR, LCK, LCP2, LIMK1, LNPEP, LRP1, LSP1, LY6G6F, M6PR, MAF, MAP1B, MAP2K1, MAP2K3, MAP2K4, MAP2K6, MAP3K5, MAP3K7, MAPK1, MAPK14, MAPK3, MAPK7, MAPK8, MAPT, MARCKS, MCOLN1,
MDM2, MELK, MET, MIP, MITF, MKNK1, MRE11, MYBL2, MYC, MYL12B, NBN, NCOA3, NDC80, NEDD4L, NET1, NEUROD1, NFE2L2, NFKB1, NFKB2, NFKBIA, NFKBIB, NINL, NME1, NOS3, NPM1,
NTRK1, NUDC, NUMB, NUMBL, OPRM1, PAK1, PAK2, PDE3B, PDE5A, PDGFRB, PDPK1, PDX1, PEA15, PER1, PFKFB2, PIK3R1, PIKFYVE, PIN1, PKD2, PKMYT1, PKN1, PLA2G4A, PLCG1, PLCG2, PLK1,
PLN, PLSCR1, PML, POLDIP3, POLR2A, POU1F1, PPP1R12A, PPP1R1A, PPP1R2, PPP1R3A, PPP1R9A, PPP2CA, PRDX6, PRKACA, PRKCB, PRKCZ, PRKD1, PRLR, PSMC5, PSTPIP1, PTEN, PTH1R, PTK2, PTK2B, PTPN1,
PTPN18, PTPN6, PTTG1, PTTG1IP, PXN, RAD17, RAF1, RAPGEF1, RASSF1, RB1, RBL1, RBL2, RBM8A, RELA, RET, RHOA, RIMS1, RNF11, ROS1, RPS6, RPS6KA1, RPS6KA3, RPS6KA5, RPS6KB1, RYR1,
SCN5A, SCNN1B, SCNN1G, SDC2, SDC3, SF3B1, SH2B2, SH3BP2, SH3BP5, SHC1, SHC3, SIRPA, SKAP2, SLBP, SLC9A1, SLC9A3, SMAD2, SMC1A, SNAI1, SNCA, SOD1, SOD2, SORBS3, SPHK1, SPTAN1,
SRC, SREBF1, SREBF2, SRF, STAR, STAT1, STAT3, STAT5A, STK11, STK38, STMN1, STX1A, SUDS3, SULT4A1, SYK, SYNGAP1, TAB1, TARDBP, TBXA2R, TCF3, TEAD1, TEC, TEK, TERF1, TH,
TIE1, TIRAP, TK1, TOB1, TP53, TPH1, TRPV1, TSC2, UBE2R2, UBXN1, USF1, VAV1, VIM, WRN, XIAP, XRCC4, YWHAZ, ZC3HC1

Gene set: glutathione-transferase
